# MBOAT7

Organism: Homo sapiens
Source: miEAA, miRTarBase mature

microRNAs (3):
hsa-miR-19b-3p hsa-miR-615-3p hsa-miR-484
